microRNA set: IL18RAP
Species: Homo sapiens
Database: miEAA, miRTarBase mature

microRNAs (2):
hsa-miR-4677-3p hsa-miR-8485
